Transcription factor: ZNF354B (zinc finger protein 354B)
Species: Homo sapiens
Database: ChEA3 tissue library, circulatory
Content: genes co-expressed with the factor in samples of this tissue

Co-expressed genes (300):
C10orf53, APLF, WDR74, IRAK1BP1, RPL13AP5, ATP7B, LACC1, EEF1B2P3, NRSN1, SERF1AP1, FGF7, TREML2, LCA5, CDKL4, FER1L6, MTRNR2L12, HSD11B1, OR52A5, IL36RN, KLF2P4, ITGB1P1, STEAP2, LIPK, IFT38, KRTAP21-4P,
AC005255.3, ASAH2B, SPAM1, RASA2, TMSB4XP6, BTBD8, CEP70, RP11-159D12.5, RUFY3, AL022397.1, ABCA9, RCBTB2P1, ANKRA2, PHF3, KIF27, WDR5B, CNTLN, ETAA1, LRRC15, RP11-12A20.7, IL24, CCDC144BP, MLH3, MIA3, UGGT2,
CCL11, AC026348.1, CEP63, OXR1, ABCA1, RP11-466H18.1, CEP120, OSBPL8, RP11-201O14.2, RGS9, OR4K2, CTB-55P19.1, TUT7, MAP4K3, ZNF25, AC090094.1, RP11-432B6.3, ELOVL2, FAP, RP3-405J10.5, FBXL2, TCP11L2, IL36B, ANKRD26, SEMA3E,
ESCO1, OR2G6, ZNF638, ZMAT4, SPEF2, RP11-65B7.2, ERBIN, IRF2, RP11-84A14.6, MAN1A1, ENOX1, ZNF594, CEP162, SCRN3, DYNC2H1, NPR3, MIA2, BLTP3B, BBOX1, TRPS1, KRTAP10-10, RP11-491H9.4, ADAMTS6, GPR101, TUBE1,
TIMM8AP1, CTB-79E8.3, ARHGAP12, ZNF829, RP11-274B21.1, RP3-425C14.6, EMC2, FAM120C, TRIQK, CFAP58, PYGO1, APELA, LONRF1, RP11-611O2.3, PPP1R12A, SPATA13, DPP4, CFAP43, ZNF577, OR52J3, DHFR2, ZNF233, USP33, TTC14, METTL6,
RGPD8, ZMYM6, RNASEL, GK5, ZDHHC17, DTWD1, KCNK10, TMEM134, UBE2D3P3, RP11-142L1.3, RP11-304C12.4, RPL26P9, FAM76B, TMEM232, WHAMMP2, PDXDC2P, PIK3C3, AC007677.2, RP11-397J20.1, IFT80, MMP3, RP13-279N23.2, CDYL, RP11-1109M24.14, IGKV3D-20,
KRT8P38, FRG1HP, CLHC1, FER, ZNF160, TSNAX, PRPF39, PRKAA1, ERCC6L2, JMY, FST, CLGN, GOLGB1, UBR2, FIP1L1, IQUB, ANKRD13C, RP11-632K20.7, CEP350, RP1-134O19.3, PIBF1, ADAMTS3, UBE3A, FBXO3, WDR89,
SECISBP2L, CTD-3018O17.5, GIGYF2, SH3YL1, DNAJC24, KIZ, THUMPD1, MTATP6P29, DAZ4, RP11-814E24.3, PPP4R2, FBXO25, EBAG9, RMP64, LIPN, PTGR2, POLK, ZC3H11A, ALG1L2, CCDC66, LARP1B, CC2D2A, NUP210L, MTND1P9, TLK2,
ZRANB3, CSHL1, RAB11FIP2, FBXO32, PRDM5, COMMD3-BMI1, CFAP44, KRCC1, ALDH8A1, ZBTB41, ZNF441, CCDC186, NIN, BTAF1, TBC1D32, AKAP9, SREK1, DNAI4, BEST1, RPGRIP1L, SAR1A, ZNF841, FABP7P1, CCDC14, PEX1,
ZFP30, PTER, TRAF3IP2, OR2Z1, ZNF148, IFT74, KTN1, CSNK1G3, CFAP36, ZNF514, LNPK, CEP290, CEP57, CCDC122, VN1R65P, LIPM, DZIP3, TMEM67, ZNF776, RP11-81B10.2, MAPDA, CFAP69, SI, KIDINS220, FABP5P5,
ADD3, GPALPP1, SUPT3H, SOD2, LPAR1, CREB1, BICC1, LGR4, FSIP1, FAM204A, NPHP1, RPL31P60, CCDC90B, STC1, AP4E1, RP11-79C23.1, AGGF1, TRIM23, DRC9, MTND2P2, RNF170, UGCG, CCL7, DPRXP1, ABRAXAS1,
ANGEL2, CATSPERE, APPL1, CREBL2, ZNF626, ZBTB38, MITD1, SNX13, MDH1B, UEVLD, CEP112, RP11-437B10.1, CPLANE1, MTND3P5, MTND5P28, RP1-57E3.1, ZBTB1, RASSF8, MAP9, PPM1A, ZSCAN23, SPIN3, MTND5P25, PRR32, LIPJ
